# ZNF200 (zinc finger protein 200)

Organism: Homo sapiens
Source: ChEA3 tissue library, all tissues
Content: genes co-expressed with the factor in samples of this tissue

Co-expressed genes (300):
DPRXP4, PSPN, NMNAT1, CSAD, XXBAC-BCX105G6.12, CHST6, ACBD7, KCP, PUS7L, VWFP1, HNRNPA1P54, LRRC74B, ENTREP3, TOGARAM2, PRADC1P1, RP11-347C12.3, ZNF793, NPFFR1, ZNF169, TCHHL1, TRIM53BP, FBXO4, ORC4, MPLKIP, ZBTB8B,
TMEM192, RP11-236F9.2, OPHN1, CCDC125, PPP5D1P, L2HGDH, SPC25, RPL21P123, TCEANC2, ZNF445, UBA5, BNIP3P37, ARMC10, BCAS4, RPS6KA5, CCDC122, HCAR1, ZC3H11D, LRRC57, WDPCP, TMEM213, HELB, XKR9, CYB5R5, SHISA9,
RP11-1217F2.22, AS3MT, CFAP97D1, CIMIP5, SPATA6L, HERC2P5, RP11-153I24.5, APOL5, FAM241A, HERC2P8, INSRR, TRIM72, ZNF785, FUT2, HNRNPLP1, ZNF891, ZNF383, HINFP, CLN5, SCLY, HTN1, RRP12, RNF113B, RP11-74M13.4, SHE,
ZNF554, GALR1, WTIP, ZNF70, MCF2L2, C8orf44, GOLGA8IP, AFMID, ZNF37A, ACOT11, HOOK3, RP1-7G5.5, PCDHA4, BTBD7P1, RBM43, IGFL4, INO80C, ZNF506, CA5A, KCNV1, AL023806.1, CYSLTR1, REX1BD, CFAP69, TIGD1,
CMC2, KLHL33, RPL23AP87, ERVW-1, ZBTB8A, ZNF527, RP11-613E4.5, C4orf36, PEX26, TTC7B, RP11-307A17.2, TLCD2, AC008072.1, SF3A3P1, CALCRL, FTLP10, U2AF1, MTRFR, CATSPERB, C15orf40, WHAMMP3, OLA1P3, ESCO2, SPRYD4, SLC35E3,
ASB3, ZNF675, MROH2A, SLC9A4, SPINK9, RP5-1000K24.2, C2CD3, ZNF471, DPF2, GABPB2, GSTO2, TMEM182, RP11-584P21.4, REDIC1, GATD1, RP11-484L7.2, USHBP1, TCAF2, TPH2, RP11-455G16.1, DDX50P1, RPL23AP2, SRD5A1, CCDC169, LY6G5C,
TMEM216, RNF212, CFAP92, REXO1L1P, EYS, C2orf92, INTU, CCNB3P1, NOPCHAP1, PRAMEF20, TRIM73, F2RL3, ACTG1P9, PABIR3, CRYBB2P1, PACRGL, KPNA5, AC156455.2, C5AR2, CLN3, FAM86B3P, PKD1L2, ZNF549, NEFHP1, UGGT2,
ANAPC15, EPPIN, FRK, OR11A1, TUBBP6, RPAP2, RP5-961K14.2, IZUMO2, CTD-2272G21.2, PEAK3, RP13-130D24.1, XRCC2, RP11-153M7.3, AP002962.1, KIAA2012, NXNL2, ZNF283, FAM221A, ACOXL, KYNU, CHRNA7, ADAM29, GVQW1, DOCK8-AS1, AKR1B15,
PDE6A, ATP10B, RP11-10O17.1, TMC2, SFXN2, MYO3B, ADAMTSL3, KLRD1, YAF2, ASPA, C4BPB, NAALADL2, OBP2B, ZNF493, ZNF670-ZNF695, MGAT4C, EIF5AP2, TMEM266, FAM153CP, RAET1E, ZNF19, AC118758.1, ZBTB25, EFCAB12, AP4S1,
DLEU1, PGLYRP3, HLA-L, ABCC9, FAM228B, MYCBPAP, GTF2IP7, GLB1L3, RP11-308D16.2, PGBD4, EIF3EP2, CDKL5, SAG, CYB5R4, TSLIG3C, ZNF8, CHST12, ZNF37BP, AL354828.1, ZNF548, MS4A6E, BAGE5, MYLK3, TMEM212, ADM2,
TPRXL, CICP16, EFCAB5, TPTE2P6, DYNAP, KCNMB1, HACE1, CCDC27, OR7D2, RP11-113C12.4, CTD-3088G3.8, XPNPEP3, SBSPON, C12orf60, METTL2B, FBXO15, C1orf146, ZKSCAN3, B4GALNT2, STRC, EFCAB6, ATXN3, PRKN, ZNF26, CLK3,
CHIA, RP11-566K19.12, RP11-390M11.1, C2orf81, SEC14L6, RP11-286N22.8, S100PBP, LINC02898, GPR137C, TCF23, CCDC30, GEMIN6, UTS2B, CENPL, MANSC1, AP004290.1, CABP4, LDHBP1, KIAA1328, ALG11, STK33, RPL21P38, ZNF556, TEX9, LHFPL5
